Organism: Bos taurus
Source: Gene Ontology annotations
Aspect: biological process
Evidence codes: IBA biological aspect of ancestor; IEA electronic annotation

Genes annotated directly (2):
- CDO1 (cysteine dioxygenase type 1): involved in, IBA; IEA
- CBS (cystathionine beta-synthase): involved in, IEA

GO term: L-cysteine catabolic process
The chemical reactions and pathways resulting in the breakdown of L-cysteine.
Identifier: GO:0019448
Synonyms: L-cysteine breakdown; L-cysteine catabolism; L-cysteine degradation
Parent terms: is a sulfur amino acid catabolic process; is a amino acid catabolic process; is a proteinogenic amino acid catabolic process
